# positive regulation of signaling

Organism: Homo sapiens
Source: Harmonizome dataset GO Biological Process Annotations 2023
Set type: biological process
Association: gene-biological process associations from curated gene annotations
Measurement: association by literature curation

Any process that activates, maintains or increases the frequency, rate or extent of a signaling process. (Gene Ontology, GO_0023056)

Genes (38):
EDN3, CLSTN2, RAB29, KCTD13, NMB, HOMER1, TNF, CDKN2AIP, PTPN23, NSF, ANXA2, SNCA, RAMP3, RIMS4, GATA3, OCRL, NMU, VAMP3, RIMS1, CLSTN3, SYT1, TNXB, CLSTN1, EDN1, RIMS3,
ECE1, SCRIB, ILK, LGI1, WLS, ADIPOQ, RIMS2, SOX11, POPDC1, GATA6, CD80, GRIK2, DLG4

Link: http://amigo.geneontology.org/amigo/term/GO_0023056
